# aspartic-type endopeptidase activity

Organism: Aspergillus nidulans FGSC A4
Source: Gene Ontology annotations
Aspect: molecular function
Evidence codes: IBA biological aspect of ancestor; IEA electronic annotation

Catalysis of the hydrolysis of internal, alpha-peptide bonds in a polypeptide chain by a mechanism in which a water molecule bound by the side chains of aspartic residues at the active center acts as a nucleophile.

Genes annotated directly (2):
- ANIA_00750 (uncharacterized protein): enables, IEA
- ANIA_09003 (uncharacterized protein): enables, IEA

Genes annotated directly: enables, IBA; IEA (10):
ANIA_06686 ANIA_06487 ANIA_01573 prtB ddi1 ANIA_02903 ANIA_03321 ANIA_02157 ANIA_08102 ANIA_04422

Identifier: GO:0004190
Synonyms: aspartic endopeptidase activity
Parent terms: is a endopeptidase activity; is a aspartic-type peptidase activity
